branched-chain amino acid transport
Homo sapiens, Harmonizome dataset GO Biological Process Annotations 2025

The directed movement of branched-chain amino acids into, out of or within a cell, or between cells, by means of some agent such as a transporter or pore. Branched-chain amino acids are amino acids with a branched carbon skeleton without rings. (Gene Ontology, GO_0015803)

Link: http://amigo.geneontology.org/amigo/term/GO:0015803
Set type: biological process
Association: gene-biological process associations from curated gene annotations
Measurement: association by literature curation

Genes (11):
- LLGL2 (LLGL scribble cell polarity complex component 2)
- SLC25A44 (solute carrier family 25 member 44)
- SLC3A2 (solute carrier family 3 member 2)
- SLC43A1 (solute carrier family 43 member 1)
- SLC43A2 (solute carrier family 43 member 2)
- SLC6A15 (solute carrier family 6 member 15)
- SLC6A17 (solute carrier family 6 member 17)
- SLC7A5 (solute carrier family 7 member 5)
- SLC7A6 (solute carrier family 7 member 6)
- SLC7A7 (solute carrier family 7 member 7)
- SLC7A8 (solute carrier family 7 member 8)
